Organism: Aspergillus nidulans FGSC A4
Source: Gene Ontology annotations
Aspect: biological process
Evidence codes: IBA biological aspect of ancestor; IEA electronic annotation

Genes annotated directly (3):
- spt6 (chromatin-remodeling histone chaperone SPT6): involved in, IBA; IEA
- ANIA_01255 (chromatin-remodeling ATPase CHD1): involved in, IBA
- gcnE (histone acetyltransferase GCN5): involved in, IEA

Further genes annotated to more specific terms (10):
- ANIA_03785 (putative chromatin assembly factor 1 subunit B)
- ANIA_05995 (uncharacterized protein)
- ANIA_08170 (histone chaperone napB)
- ANIA_08236 (putative chromatin assembly factor 1 subunit A)
- ANIA_10191 (chromatin segregase YTA7)
- asf1 (protein asf1)
- hhfA
- hhfB
- hhoA
- nap1 (histone chaperone NAP1)

GO term: nucleosome organization
A process that is carried out at the cellular level which results in the assembly, arrangement of constituent parts, or disassembly of one or more nucleosomes.
Identifier: GO:0034728
Synonyms: nucleosome organisation
Parent terms: is a chromatin remodeling; is a protein-DNA complex organization
Child terms with annotated genes: nucleosome assembly (10); nucleosome disassembly (3)
